Disease: inflammatory bowel disease 25
Species: Danio rerio
Database: Alliance of Genome Resources disease annotations
Description: An inflammatory bowel disease characterized by autosomal recessive inheritance that has material basis in homozygous mutation in the IL10RB gene on chromosome 21q22.
Identifier: DOID:0110909
Synonyms: autosomal recessive inflammatory bowel disease 25; early onset autosomal recessive inflammatory bowel disease 25; IBD25
Parent terms: is a inflammatory bowel disease; is a autosomal recessive disease
Evidence codes: IEA electronic annotation

Associated genes (3):
- il10rb (interleukin 10 receptor subunit beta): implicated via orthology, IEA based on IL10RB (Hsa)
- crfb15 (cytokine receptor family member B15): implicated via orthology, IEA based on IL10RB (Hsa)
- crfb4 (cytokine receptor family member b4): implicated via orthology, IEA based on IL10RB (Hsa)
